# GOBP_REGULATION_OF_MRNA_PROCESSING

Organism: Homo sapiens
Source: MSigDB 2026.2.Hs, GO biological process

regulation of mRNA processing

Members (136):
RNPS1, BARD1, RBM15, CCNL1, DAZAP1, RBM4B, RBM11, SRSF6, NCBP1, CLP1, KHDRBS3, PUF60, NSRP1, PCBP4, RBM15B, SRSF10, RBM8A, KAT8, SNRPF, IWS1, RBMY1A1, REST, CPEB1, HNRNPK, CLNS1A,
AHCYL1, SRSF5, SMU1, CELF1, ACIN1, SNRPD1, ZFP36L1, STH, RBPMS2, CELF4, KHDRBS1, RBM20, CWC22, RBMX, PTCD2, RBM25, DYRK1A, C1QBP, TIA1, CSTF3, CDK11B, RBFOX1, PRDX6, SRSF3, WDR77,
NOVA1, ARGLU1, SNRPG, THRAP3, RBFOX3, HNRNPA1, SAP18, RBPMS, H1-2, DHX9, ALKBH5, ARB2A, U2AF2, SON, PNN, SNRPD3, EFTUD2, THUMPD2, RBM4, CELF6, PRPF8, CDK9, SRPK1, NCBP2, RBFOX2,
SAP30BP, RBM47, DHX36, CCNL2, PTBP1, AAR2, CDK11A, SRSF12, TRA2B, NOVA2, SRPK2, PRMT5, RBM7, SRSF8, ZBTB7A, HDAC7, NUP98, DDX5, SRSF2, RPS6KB1, SFSWAP, CSTF1, PCF11, SRSF9, SRSF1,
CDC73, HNRNPL, LARP7, RBM14, SRRM1, RBM39, FMR1, RBM5, HNRNPU, WTAP, TIAL1, BANP, CSTF2, SNRNP200, SNW1, QKI, KHDRBS2, H1-3, METTL16, DDX17, SNRPB, RBM23, SRPK3, CCNB1, SNRPE,
JMJD6, RBM24, CELF2, SRRM4, SRSF7, SNRPD2, CELF5, MAGOH, SRSF4, YTHDC1, CELF3

Exact source: GO:0050684
